microRNA set: CUGCACU
Species: Rattus norvegicus
Database: miEAA, miRBase Seed family mature

microRNAs (2):
- rno-miR-17-2-3p
- rno-miR-191a-3p
